microRNA set: PHRF1
Species: Homo sapiens
Database: miEAA, NPInter mature

microRNAs (2):
hsa-miR-1229-3p, hsa-miR-193b-3p
